Organism: Danio rerio
Source: FishEnrichr library GO Biological Process GeneRIF Predicted zscore
Set type: genes predicted for the term from their co-expression with genes already linked to it

Genes (62):
- nppb (natriuretic peptide B)
- ddx39ab (DExD-box helicase 39Ab)
- elavl1a (ELAV like RNA binding protein 1a)
- f10 (coagulation factor X)
- hspb11 (heat shock protein, alpha-crystallin-related, b11)
- mical2a (microtubule associated monooxygenase, calponin and LIM domain containing 2a)
- gapdh (glyceraldehyde-3-phosphate dehydrogenase)
- gas6 (growth arrest specific 6)
- hspb7 (heat shock protein family B (small) member 7)
- eng (endoglin)
- rock2a (rho-associated, coiled-coil containing protein kinase 2a)
- actc2 (actin, alpha, cardiac muscle 2)
- itga5 (integrin subunit alpha 5)
- msrb3 (methionine sulfoxide reductase B3)
- rbm24a (RNA binding motif protein 24a)
- heg1 (heart development protein with EGF like domains 1)
- kdrl (kinase insert domain receptor like)
- tmem88a (transmembrane protein 88 a)
- tp53 (tumor protein p53)
- efnb2b (ephrin B2b)
- kdr (kinase insert domain receptor (a type III receptor tyrosine kinase))
- slc16a1b (solute carrier family 16 member 1b)
- igf2b (insulin like growth factor 2b)
- bmp10 (bone morphogenetic protein 10)
- ldb3a (LIM domain binding 3a)
- msna (moesin a)
- fbl (fibrillarin rRNA 2'-O-methyltransferase)
- ror2 (receptor tyrosine kinase-like orphan receptor 2)
- slc43a1a (solute carrier family 43 member 1a)
- ccm2 (CCM2 scaffold protein)
- dvl2 (dishevelled segment polarity protein 2)
- asic4b (acid sensing ion channel subunit family member 4b)
- trim63a (tripartite motif containing 63a)
- eif4ebp3l (eukaryotic translation initiation factor 4E binding protein 3, like)
- epas1b (endothelial PAS domain protein 1b)
- cdh5 (cadherin 5)
- trpv4 (transient receptor potential cation channel, subfamily V, member 4)
- dkc1 (dyskerin pseudouridine synthase 1)
- ehd1b (EH domain containing 1b)
- mustn1b (musculoskeletal, embryonic nuclear protein 1b)
- tgfb3 (transforming growth factor, beta 3)
- kcnh6a (potassium voltage-gated channel subfamily H member 6a)
- aqp8a.1 (aquaporin 8a, tandem duplicate 1)
- tnnt2a (troponin T type 2a (cardiac))
- rnf207b (ring finger protein 207b)
- fermt2 (FERM domain containing kindlin 2)
- mcamb (melanoma cell adhesion molecule b)
- gata5 (GATA binding protein 5)
- flt1 (fms related receptor tyrosine kinase 1)
- rac1a (Rac family small GTPase 1a)
- actn2b (actinin, alpha 2b)
- popdc1 (popeye domain cAMP effector 1)
- notch1b (notch receptor 1b)
- tpm4a (tropomyosin 4a)
- igfbp6b (insulin like growth factor binding protein 6b)
- lrrc39 (leucine rich repeat containing 39)
- popdc2 (popeye domain cAMP effector 2)
- nppa (natriuretic peptide A)
- tbx20 (T-box transcription factor 20)
- fgf3 (fibroblast growth factor 3)
- gata6 (GATA binding protein 6)
- rhoua (ras homolog family member Ua)

Gene list: embryonic digestive tract development (GO:0048566)
